# acute myelomonocytic leukemia

Organism: Homo sapiens
Source: Rat Genome Database disease ontology annotations
Evidence codes: EXP inferred from experiment; IAGP association of genotype and phenotype; IMP mutant phenotype; ISO sequence orthology

An acute myeloid leukemia that is characterized by the proliferation of both neutrophil and monocyte precursors.

Genes annotated directly (7):
- CDKN2B (cyclin dependent kinase inhibitor 2B): ISO PMID:14681685
- ARHGAP26 (Rho GTPase activating protein 26): IAGP PMID:10908648
- KMT2A (lysine methyltransferase 2A): EXP from CTD PMID:8282816
- CBFB (core-binding factor subunit beta): EXP from CTD PMID:10958941 | susceptibility, IAGP PMID:8351518
- FLT3 (fms related receptor tyrosine kinase 3): treatment, IMP PMID:22187040
- GMPS (guanosine monophosphate synthase): IAGP PMID:11110714
- MYH11 (myosin heavy chain 11): EXP from CTD PMID:10958941

Identifier: DOID:0081082
Synonyms: acute myeloid leukemia, M4; Acute Myelomonocytic Leukemias; Naegeli-Type Myeloid Leukemia
Parent terms: is a acute myeloid leukemia
